PMC9616830-42003 2022 4093 MOESM3 ESM.csv--Cao2020 ELF3 AGBL2 Positive Cells ELF3
Homo sapiens, Enrichr library Rummagene transcription factors

Study: PMC9616830
Set type: gene sets mined from supplementary tables of open-access papers
Resource: https://rummagene.com/

Genes (15):
- ACTC1 (actin alpha cardiac muscle 1)
- TTN (titin)
- MYL9 (myosin light chain 9)
- TNNC1 (troponin C1, slow skeletal and cardiac type)
- TNNT2 (troponin T2, cardiac type)
- MB (myoglobin)
- PLN (phospholamban)
- TNNI1 (troponin I1, slow skeletal type)
- TPM1 (tropomyosin 1)
- NPPA (natriuretic peptide A)
- MYL3 (myosin light chain 3)
- MYH7 (myosin heavy chain 7)
- CKM (creatine kinase, M-type)
- MYL4 (myosin light chain 4)
- MYL7 (myosin light chain 7)
